diabetic ketoacidosis
Danio rerio, Alliance of Genome Resources disease annotations

A metabolic acidosis that is characterized by the shift of acid-base status of the body toward the acid side accompanied by the accumulation of ketone bodies in body tissues and fluids, resulting from uncontrolled diabetes mellitus.

Identifier: DOID:1837
Synonyms: diabetic acidosis; diabetic ketoacidoses; diabetic ketoses; diabetic ketosis; ketosis-prone diabetes mellitus; KPD
Parent terms: is a metabolic acidosis; is a Diabetes Complications; is a Ketosis
Evidence codes: IEA electronic annotation

Associated genes (3):
- pax4 (paired box 4): implicated via orthology, IEA based on PAX4 (Hsa)
- serpina7 (serpin peptidase inhibitor, clade A (alpha-1 antiproteinase, antitrypsin), member 7): marker via orthology, IEA based on SERPINA7 (Hsa)
- zgc:113828 (zgc:113828): marker via orthology, IEA based on SERPINA7 (Hsa)
